babesiosis
Homo sapiens, Harmonizome dataset DISEASES Text-mining Gene-Disease Association Evidence Scores

A parasitic protozoa infectious disease that has_symptommild fevers and has_symptom anemia described as malaria-like symptoms caused by a protozoan of genus Babesia, which reproduce in red blood cells and cause hemolytic anemia. They are transmitted by Ixodid ticks or by blood transfusion. Babesiosis is a zoonotic disease. (Human Disease Ontology, DOID_9643)

Set type: disease
Association: gene-disease associations from automated text-mining of biomedical literature
Measurement: association by text-mining

Genes (94):
CCT7, RPA4, RPS8, PIGW, PIGL, RAP1A, NACA3P, MAP3K20, PLBD2, RPLP2, PIGV, PIGM, CILK1, NACA, DPM1, CRYGD, TPO, CNGB1, SERPINB5, RAP1B, DYNLL1, ALPG, ALPP, ALPL, P4HTM,
NPTN, FBXL20, G6PD, RAET1E, CPA6, DPAGT1, LIG3, HP, REV1, MUL1, HPR, ACACA, F2, DUT, HSPA4, ALB, CALR, PCSK7, EEF1A1P6, CLDN11, ACSL1, DHODH, TNNI3, CA6, TARS1,
F3, CAT, LRPAP1, CRP, IMPDH1, PKLR, SARS1, MGAT4C, NCR1, SIRPA, SERPINC1, EPGN, CPB1, EEF1A1, FBXO17, SRI, CD79B, PKM, STAT5B, GGT1, SORD, PIGA, SOD2, MN1, MBL2,
ADSL, MDH2, PPIA, MDH1, CST3, HAND2, GPX5, GPX4, SNRNP70, GPX1, TNF, FBL, KLK1, KLKB1, CREM, ACKR1, CD1D, FBLL1, CTSG
